Organism: Danio rerio
Source: Gene Ontology annotations
Aspect: biological process
Evidence codes: IBA biological aspect of ancestor; IEA electronic annotation; ISS sequence or structural similarity

Genes annotated directly (4):
- acer2 (alkaline ceramidase 2): involved in, IBA; IEA
- agk (acylglycerol kinase): involved in, IBA
- asah2 (N-acylsphingosine amidohydrolase 2): involved in, ISS; IBA
- acer3 (alkaline ceramidase 3): involved in, IEA

GO term: sphingosine biosynthetic process
The chemical reactions and pathways resulting in the formation of sphingosine (sphing-4-enine), trans-D-erytho-2-amino-octadec-4-ene-1,3-diol, a long chain amino diol sphingoid base that occurs in most sphingolipids in animal tissues.
Identifier: GO:0046512
Synonyms: sphingosine anabolism; sphingosine biosynthesis; sphingosine formation; sphingosine synthesis
Parent terms: is a sphingosine metabolic process; is a diol biosynthetic process; is a sphingoid biosynthetic process
